5-Nitroso-8-quinolinol CTD 00004584
Homo sapiens, Enrichr library DSigDB

Set type: genes related to a drug: targets, kinase assay hits, perturbation signatures and literature links
Resource: http://tanlab.ucdenver.edu/DSigDB/DSigDBv1.0/

Genes (19):
MYC, ARNT, IDH1, RB1, NSD2, XBP1, CFTR, JAK2, GSTO1, ATXN2, SIX1, TDP1, GAPDH, HCRTR1, IL1B, NR2F2, TACC3, BAZ2B, E2F1
